Disease: Unconjugated hyperbilirubinemia
Species: Homo sapiens
Database: DisGeNET, all sources
UMLS: C0268306
Class: Disease or Syndrome

Score 0.1 to 0.3 (6):
UGT1A1, G6PD, HBB, PKLR, RHAG, CASK

Score below 0.1, mostly text-mined (17):
UGT1A UGT1A10 UGT1A8 UGT1A7 UGT1A6 UGT1A4 SLC35A2 SLCO1B1 IDH1 IDH2 UGT1A5 UGT1A9 UGT1A3 UGGT1 GSTM1 HMOX1 SLCO1B3
